Organism: Caenorhabditis elegans
Source: WormEnrichr library GO Biological Process 2018
Set type: genes annotated to a Gene Ontology biological process

Genes (27):
- cls-2 (Protein CLASP-2;TOG domain-containing protein)
- hsp-1 (Heat shock protein hsp-1)
- M01F1.9 (Arrestin_N domain-containing protein)
- memb-1 (Golgi SNAP receptor complex member 2 homolog memb-1)
- memb-2 (Golgi SNAP receptor complex member 2)
- pad-1 (Protein pad-1)
- ppk-3 (1-phosphatidylinositol-3-phosphate 5-kinase)
- R06F6.8 (Guanine nucleotide exchange factor subunit R06F6.8)
- rab-14 (Ras-related protein Rab-14)
- rab-6.1 (Ras-related protein rab-6.1)
- rab-6.2 (Ras-related protein rab-6.2)
- rme-8 (J domain-containing protein)
- sand-1 (Vacuolar fusion protein MON1 homolog)
- snx-1 (PX domain-containing protein)
- soap-1 (HEAT repeat-containing protein 5B)
- sorf-1 (Suppressor of organelle fusion 1)
- sorf-2 (Suppressor of organelle fusion 2)
- T03F1.12 (Protein SYS1 homolog)
- vps-26 (Vacuolar protein sorting-associated protein 26)
- vps-29 (Vacuolar protein sorting-associated protein 29)
- vps-35 (Vacuolar protein sorting-associated protein 35)
- vps-51 (Vacuolar protein sorting-associated protein 51 homolog)
- vps-52 (Vacuolar protein sorting-associated protein 52 homolog)
- vps-53 (Vacuolar protein sorting-associated protein 53 homolog)
- vps-54 (Vacuolar protein sorting-associated protein 54)
- vti-1 (t-SNARE coiled-coil homology domain-containing protein)
- Y37D8A.25 (PH domain-containing protein)

Set: cytosolic transport (GO:0016482)
